positive regulation of oligodendrocyte differentiation
Rattus norvegicus, Gene Ontology annotations

Any process that activates or increases the frequency, rate or extent of oligodendrocyte differentiation.

Identifier: GO:0048714
Synonyms: up regulation of oligodendrocyte differentiation; up-regulation of oligodendrocyte differentiation; upregulation of oligodendrocyte differentiation
Parent terms: is a positive regulation of glial cell differentiation; is a regulation of oligodendrocyte differentiation
Regulates: positively regulates oligodendrocyte differentiation
Aspect: biological process
Evidence codes: IBA biological aspect of ancestor; IDA direct assay; IEA electronic annotation; IMP mutant phenotype; ISO sequence orthology; ISS sequence or structural similarity

Genes annotated directly (25):
- Aspa (aspartoacylase): involved in, IMP PMID:16634055
- Clcn2 (chloride voltage-gated channel 2): involved in, IMP PMID:29344669
- Cxcr4 (C-X-C motif chemokine receptor 4): involved in, ISO
- Dag1 (dystroglycan 1): involved in, IMP PMID:17395644
- Enpp2 (ectonucleotide pyrophosphatase/phosphodiesterase 2): involved in, IDA PMID:22139091
- Hdac1 (histone deacetylase 1): acts upstream of or within, ISO | involved in, IMP PMID:22573687; IEA
- Hdac1l (histone deacetylase 1-like): involved in, IEA
- Hdac2 (histone deacetylase 2): acts upstream of or within, ISO | involved in, IMP PMID:22573687; IEA
- Il33 (interleukin 33): involved in, IMP PMID:31165473
- Il34 (interleukin 34): involved in, ISS; ISO
- Mdk (midkine): involved in, ISS; IEA; ISO
- Mtor (mechanistic target of rapamycin kinase): acts upstream of or within, ISO | involved in, IMP PMID:19439614; IEA
- Myrf (myelin regulatory factor): involved in, IDA PMID:27370227
- Pparg (peroxisome proliferator-activated receptor gamma): involved in, IMP PMID:18543250
- Prmt5 (protein arginine methyltransferase 5): involved in, IMP PMID:22041901
- Ptn (pleiotrophin): involved in, ISS; ISO
- Ptpra (protein tyrosine phosphatase, receptor type, A): involved in, IMP PMID:19812040
- Ptprz1 (protein tyrosine phosphatase, receptor type Z1): involved in, IMP PMID:30667096
- Qki (QKI, KH domain containing RNA binding): involved in, IMP PMID:17575274; IEA; ISO
- Tenm4 (teneurin transmembrane protein 4): involved in, ISO
- Tlr2 (toll-like receptor 2): involved in, IDA PMID:21971760
- Tnfrsf1b (TNF receptor superfamily member 1B): involved in, IBA; ISO
- Tp73 (tumor protein p73): involved in, IMP PMID:14960496
- Zfp365 (zinc finger protein 365): involved in, IMP PMID:24481677; IEA; ISO
- Zfp488 (zinc finger protein 488): acts upstream of or within, ISO | involved in, ISO

Genes annotated directly: acts upstream of or within, ISO (8):
Rheb, Nkx2-2, Mir219a1, Olig2, Mir23a, Mir219-2, Shh, Gsx2
